Organism: Homo sapiens
Source: Harmonizome dataset GeneSigDB Published Gene Signatures
Set type: PubMedID
Association: gene-PubMedID associations by PubMedID of publication reporting gene signature
Measurement: association by data aggregation

Genes (26):
ADAMDEC1, C3, CCL18, COX5B, CXCL2, FAM3D, GABBR1, HCLS1, HLA-DMA, HLA-DOA, HLA-DPA1, HLA-DQA2, HLA-DQB1, HLA-DRA, HLA-DRB1, IGHGP, KLRB1, KYNU, LTF, MMP9, MRPL41, NDRG1, PTPRC, RAB5C, TNFAIP2,
VCAM1

Set: 18321301-Table2b
Study: PMID:18321301
Link: http://genesigdb.org/genesigdb/signaturedetail.jsp?signatureId=18321301-Table2b
